Organism: Homo sapiens
Source: Harmonizome dataset GO Cellular Component Annotations 2023
Set type: cellular component
Association: gene-cellular component associations from curated gene annotations
Measurement: association by literature curation

Genes (4):
- PIK3CA (phosphatidylinositol-4,5-bisphosphate 3-kinase catalytic subunit alpha)
- PIK3CG (phosphatidylinositol-4,5-bisphosphate 3-kinase catalytic subunit gamma)
- PIK3R5 (phosphoinositide-3-kinase regulatory subunit 5)
- PIK3R6 (phosphoinositide-3-kinase regulatory subunit 6)

Set: phosphatidylinositol 3-kinase complex, class IB
A class I phosphatidylinositol 3-kinase complex that possesses 1-phosphatidylinositol-4-phosphate 3-kinase activity; comprises a catalytic class IB phosphoinositide 3-kinase (PI3K) subunit and an associated regulatory subunit that is larger than, and unrelated to, the p85 proteins present in class IA complexes. Class IB PI3Ks are stimulated by G-proteins and do not interact with the SH2-domain containing adaptors that bind to Class IA PI3Ks. (Gene Ontology, GO_0005944)
Link: http://amigo.geneontology.org/amigo/term/GO:0005944
